# Menke-Hennekam Syndrome 2

Organism: Rattus norvegicus
Source: Rat Genome Database disease ontology annotations
Evidence codes: ISO sequence orthology

Menke-Hennekam syndrome-2 (MKHK2) is a congenital disorder characterized by variable impairment of intellectual development and facial dysmorphisms. Feeding difficulties, autistic behavior, recurrent upper airway infections, and hearing impairment are also frequently seen. (OMIM)

Genes annotated directly (1):
- Ep300 (EP300 lysine acetyltransferase): ISO from OMIM; ISO from ClinVar PMID:18414213

Identifier: DOID:9000493
Synonyms: MKHK2
Parent terms: is a Menke-Hennekam Syndrome
